# syne1b

Organism: Danio rerio
Source: FishEnrichr library GO Biological Process 2018
Set type: genes annotated to a Gene Ontology biological process

Genes (17):
- cdc42l (cell division cycle 42, like)
- dnaaf11 (dynein axonemal assembly factor 11)
- grip2a (glutamate receptor interacting protein 2a)
- LOC101885127 (acidic leucine-rich nuclear phosphoprotein 32 family member B)
- mast3b (microtubule associated serine/threonine kinase 3b)
- pacsin2 (protein kinase C and casein kinase substrate in neurons 2)
- pacsin3 (protein kinase C and casein kinase substrate in neurons 3)
- pstpip2 (proline-serine-threonine phosphatase interacting protein 2)
- qrich1 (glutamine-rich 1)
- rtkn2 (rhotekin 2)
- rtknb (rhotekin b)
- si:ch211-173p18
- si:ch211-266o15
- si:dkey-6b12
- syne3 (spectrin repeat containing, nuclear envelope family member 3)
- thy1 (Thy-1 cell surface antigen)
- tnfaip3 (tumor necrosis factor, alpha-induced protein 3)
